Organism: Candida albicans SC5314
Source: Gene Ontology annotations
Aspect: biological process
Evidence codes: IEA electronic annotation

Genes annotated directly (1):
- CAALFM_C206350CA (uncharacterized protein): acts upstream of or within, IEA

Further genes annotated to more specific terms (29):
- ABZ1 (4-amino-4-deoxychorismate synthase)
- ARO1 (Aro1p)
- ARO2 (bifunctional chorismate synthase/riboflavin reductase)
- ARO3 (3-deoxy-7-phosphoheptulonate synthase)
- ARO4 (3-deoxy-7-phosphoheptulonate synthase)
- ARO7 (chorismate mutase)
- ARO8 (bifunctional 2-aminoadipate transaminase/aromatic-amino-acid:2-oxoglutarate transaminase)
- ARO80 (Aro80p)
- ARO9 (aromatic-amino-acid:2-oxoglutarate transaminase)
- BNA31
- BNA4 (kynurenine 3-monooxygenase)
- CAALFM_C107840WA (nicotinate-nucleotide diphosphorylase (carboxylating))
- CAALFM_C108490WA (kynureninase)
- CAALFM_C405640CA (1-(5-phosphoribosyl)-5- ((5-phosphoribosylamino)methylideneamino)imidazole-4-carboxamide isomerase)
- CAALFM_C500800CA (dioxygenase)
- CAALFM_C600210WA (2-aminoadipate transaminase)
- CAALFM_C703650WA (histidinol-phosphatase)
- CAALFM_CR05440WA (3-hydroxyanthranilate 3,4-dioxygenase)
- HIS1 (ATP phosphoribosyltransferase)
- HIS3 (imidazoleglycerol-phosphate dehydratase)
- HIS4 (trifunctional histidinol dehydrogenase/phosphoribosyl-AMP cyclohydrolase/phosphoribosyl-ATP diphosphatase)
- PHA2 (prephenate dehydratase)
- PRS1 (ribose phosphate diphosphokinase subunit)
- TRP1 (phosphoribosylanthranilate isomerase)
- TRP2 (anthranilate synthase)
- TRP3 (bifunctional anthranilate synthase/indole-3-glycerol-phosphate synthase)
- TRP4 (anthranilate phosphoribosyltransferase)
- TRP5 (tryptophan synthase)
- TYR1 (prephenate dehydrogenase (NADP(+)))

GO term: aromatic amino acid metabolic process
The chemical reactions and pathways involving aromatic amino acid family, amino acids with aromatic ring (phenylalanine, tyrosine, tryptophan).
Identifier: GO:0009072
Synonyms: aromatic amino acid family metabolic process; aromatic amino acid family metabolism
Parent terms: is a amino acid metabolic process; is a carboxylic acid metabolic process
Child terms with annotated genes: aromatic amino acid biosynthetic process (21); aromatic amino acid catabolic process (7); 'de novo' NAD+ biosynthetic process from L-tryptophan (6)
